Gene set: pharmacogenetic
Species: Homo sapiens
Database: Harmonizome dataset GeneRIF Biological Term Annotations
Set type: biological term
Association: gene-biological term associations from literature-supported statements describing functions of genes
Measurement: association by literature curation

Genes (57):
ABCB1, ABCG2, ADH1B, ADRB2, ARMS2, ATIC, CES1, CFH, CHAT, CHRNA2, CHRNA5, CYP2B6, CYP2C19, CYP2C8, CYP2C9, CYP2D6, CYP3A5, CYP4F2, DHFR, DRD1, DRD2, EDN1, EPAS1, FCER2, FCGRT,
FGB, GFM2, GNB3, GSTM1, HLA-B, HLA-C, HTR2C, HTR3A, HTRA1, IMPDH2, KCNK2, KDR, MTHFR, NAT1, NAT2, NPSR1, NR1H3, NR1I2, OPRM1, PPP1R3C, PROX1, PTPN1, RYR3, SLC6A4, SOS2,
TBXT, TPMT, TYMS, UGT1A, UGT1A1, VEGFA, VKORC1
